MP_KIDNEY_PAPILLARY_HYPOPLASIA
Mus musculus, MSigDB 2026.2.Mm, Mammalian Phenotype Ontology

decrease in the number of normal cells in normal arrangement in the kidney papilla, typically resulting in decreased size

Exact source: MP:0011565

Members (5):
- Ren1 (renin 1 structural)
- Agt (angiotensinogen)
- Crim1 (cysteine rich transmembrane BMP regulator 1)
- Adamts1 (ADAM metallopeptidase with thrombospondin type 1 motif 1)
- Fgf7 (fibroblast growth factor 7)
